Compound: PD081572
Species: Homo sapiens
Database: Probes & Drugs

Targets (4):
- CDK1 (cyclin dependent kinase 1): biochemical pActivity 7.85
- ERBB2 (erb-b2 receptor tyrosine kinase 2): biochemical pActivity 5.19
- KDR (kinase insert domain receptor): biochemical pActivity 6.0
- RET (ret proto-oncogene): biochemical pActivity 6.0
